microRNA set: embryo development ending in birth or egg hatching
Species: Mus musculus
Database: miEAA, miRPathDB GO Biological process mature

microRNAs (3):
mmu-miR-135b-5p mmu-miR-135a-5p mmu-miR-125b-2-3p
